Gene set: female organism
Species: Danio rerio
Database: FishEnrichr library Anatomy GeneRIF Predicted zscore
Set type: genes predicted for the term from their co-expression with genes already linked to it

Genes (45):
- aplnra (apelin receptor a)
- buc (bucky ball)
- leg1.1 (liver-enriched gene 1, tandem duplicate 1)
- shbg (sex hormone-binding globulin)
- nanog (nanog homeobox)
- slc2a10 (solute carrier family 2 member 10)
- brca2 (BRCA2 DNA repair associated)
- myh9a (myosin, heavy chain 9a, non-muscle)
- ninl (ninein-like)
- foxa3 (forkhead box A3)
- tjp3 (tight junction protein 3)
- urb2 (URB2 ribosome biogenesis homolog)
- plxnb2a.1 (plexin b2a, tandem duplicate 1)
- cdh1 (cadherin 1, type 1, E-cadherin (epithelial))
- cldnb (claudin b)
- ddx39ab (DExD-box helicase 39Ab)
- grhl3 (grainyhead like transcription factor 3)
- trpv4 (transient receptor potential cation channel, subfamily V, member 4)
- lnx2b (ligand of numb-protein X 2b)
- cyp11a1.1 (cytochrome P450 family 11 subfamily A member 1, tandem duplicate 1)
- gdf3 (growth differentiation factor 3)
- rac1a (Rac family small GTPase 1a)
- cetn4 (centrin 4)
- sall4 (spalt-like transcription factor 4)
- tpcn2 (two pore segment channel 2)
- mid1ip1l (MID1 interacting protein 1, like)
- hmmr (hyaluronan mediated motility receptor)
- foxa2 (forkhead box A2)
- aurkb (aurora kinase B)
- wdr81 (WD repeat domain 81)
- ift57 (intraflagellar transport 57 homolog (Chlamydomonas))
- mtrex (Mtr4 exosome RNA helicase)
- ttpa (tocopherol (alpha) transfer protein)
- osbpl2b (oxysterol binding protein-like 2b)
- epcam (epithelial cell adhesion molecule)
- ctcf (CCCTC-binding factor (zinc finger protein))
- anln (anillin, actin binding protein)
- fgfr1a (fibroblast growth factor receptor 1a)
- ildr1b (immunoglobulin like domain containing receptor 1b)
- fdx1 (ferredoxin 1)
- uhrf1 (ubiquitin-like with PHD and ring finger domains 1)
- foxj1a (forkhead box J1a)
- wnt8a (wingless-type MMTV integration site family, member 8a)
- kif11 (kinesin family member 11)
- dnmt1 (DNA methyltransferase 1)
